# GSK1392956A

Organism: Homo sapiens
Source: Probes & Drugs

Targets (13):
- CLK1 (CDC like kinase 1): inhibitor; biochemical pActivity 6.38
- CLK2 (CDC like kinase 2): inhibitor; biochemical pActivity 6.09
- CLK4 (CDC like kinase 4): inhibitor; biochemical pActivity 6.16
- GAK (cyclin G associated kinase): inhibitor; biochemical pActivity 7.3
- IGF1R (insulin like growth factor 1 receptor): inhibitor; cellular pActivity 6.52
- INSR (insulin receptor): inhibitor
- MAPK10 (mitogen-activated protein kinase 10): inhibitor; biochemical pActivity 7.04
- MAPK8 (mitogen-activated protein kinase 8): inhibitor; biochemical pActivity 6.85
- MAPK9 (mitogen-activated protein kinase 9): inhibitor; biochemical pActivity 6.28
- PTK2 (protein tyrosine kinase 2): inhibitor; biochemical pActivity 6.43
- PTK2B (protein tyrosine kinase 2 beta): inhibitor; biochemical pActivity 6.73
- TNK1 (tyrosine kinase non receptor 1): inhibitor; biochemical pActivity 6.24
- TTK (TTK protein kinase): inhibitor; biochemical pActivity 7.28
